Set: DIGITOXIN
Species: Homo sapiens
Database: Harmonizome dataset DGIdb Drug Targets 2026
Link: https://dgidb.org/results?searchType=drug&searchTerms=DIGITOXIN
Set type: drug
Association: protein-drug associations by data aggregation and curation
Measurement: association by data aggregation

Genes (18):
- ATP1A1 (ATPase Na+/K+ transporting subunit alpha 1)
- ATP1B1 (ATPase Na+/K+ transporting subunit beta 1)
- ATP1B3 (ATPase Na+/K+ transporting subunit beta 3)
- ATP1B2 (ATPase Na+/K+ transporting subunit beta 2)
- ATP1A3 (ATPase Na+/K+ transporting subunit alpha 3)
- ATP1A4 (ATPase Na+/K+ transporting subunit alpha 4)
- ATP1A2 (ATPase Na+/K+ transporting subunit alpha 2)
- FXYD2 (FXYD domain containing ion transport regulator 2)
- TOP2B (DNA topoisomerase II beta)
- STAT3 (signal transducer and activator of transcription 3)
- TOP2A (DNA topoisomerase II alpha)
- NR3C1 (nuclear receptor subfamily 3 group C member 1)
- SMAD3 (SMAD family member 3)
- ATAD5 (ATPase family AAA domain containing 5)
- IDH1 (isocitrate dehydrogenase (NADP(+)) 1)
- GMNN (geminin DNA replication inhibitor)
- NFE2L2 (NFE2 like bZIP transcription factor 2)
- AR (androgen receptor)
